# PMC10011530-41598 2023 30765 MOESM2 ESM.xlsx-VENN Upregulated-LUAD Up

Organism: Homo sapiens
Source: Enrichr library Rummagene signatures
Set type: gene sets mined from supplementary tables of open-access papers
Resource: https://rummagene.com/

Labelled up (51):
AFP, APOA1, ARL14, B3GALT5, CDHR2, CDHR5, CEACAM1, CEACAM21, CEACAM5, CEACAM6, CEACAM7, CGB1, CGB2, CGB3, CGB5, CGB7, CGB8, DKK4, DSG3, EPS8L3, FER1L6, G6PC1, KRT14, KRT20, LHB,
MUC17, MUC2, MUCL3, MYO1A, NTSR1, OLFM4, PSCA, PSG1, PSG3, PSG4, PSG6, PSG7, PSG8, PSG9, REG4, S100A7, S100A7A, S100A7P3, SPINK4, TFF1, TFF2, TM4SF20, TM4SF5, UPK1B, VGLL2,
VTN

Study: PMC10011530
